ethylmalonic encephalopathy
Homo sapiens, GenCC gene-disease validity submissions

Identifier: MONDO:0011229

Genes (1):
- ETHE1 (ETHE1 persulfide dioxygenase): strong (autosomal recessive, Labcorp Genetics (formerly Invitae)) PMID:14732903 PMID:19136963; supportive (autosomal recessive, Orphanet) PMID:18593870; definitive (autosomal recessive, G2P) PMID:14732903 PMID:18593870; strong (autosomal recessive, PanelApp Australia) PMID:14732903 PMID:28933811; 1 more
